GO term: protein autoubiquitination
Species: Rattus norvegicus
Database: Gene Ontology annotations
Description: The ubiquitination by a protein of one or more of its own amino acid residues, or residues on an identical protein. Ubiquitination occurs on the lysine residue by formation of an isopeptide crosslink.
Identifier: GO:0051865
Synonyms: protein auto-ubiquitination; protein auto-ubiquitinylation; protein autoubiquitinylation; protein self-ubiquitination; protein self-ubiquitinylation
Parent terms: is a protein ubiquitination
Aspect: biological process
Evidence codes: IBA biological aspect of ancestor; IDA direct assay; IEA electronic annotation; IMP mutant phenotype; ISO sequence orthology; ISS sequence or structural similarity

Genes annotated directly (6):
- Traf6 (TNF receptor associated factor 6): acts upstream of or within, ISO | involved in, ISO
- Marchf7 (membrane associated ring-CH-type finger 7): involved in, ISS; IBA; ISO
- Ube3d (ubiquitin protein ligase E3D): involved in, IBA; ISO
- Rnf186 (ring finger protein 186): involved in, IBA; IEA; ISO
- Cbl (Cbl proto-oncogene): involved in, IDA PMID:22203672
- Rnf4 (ring finger protein 4): involved in, IMP PMID:14987998; IDA PMID:21857666

Genes annotated directly: involved in, ISO (23):
Rnf11, Ube2b, Rchy1, Ube2d2, Rnf8, Ube2d3, Rnft1, Rnf213, Trim13, Rnf208, Uhrf1, Rnf183, Ddb2, Trim37, Rnf220, Uhrf2, Rnf141, Ube3a, Cnot4, Nfx1, Asb4, Wwp2, Trim52

Genes annotated directly: acts upstream of or within, ISO (4):
- Hectd1 (HECT domain E3 ubiquitin protein ligase 1)
- Jade2 (jade family PHD finger 2)
- Rad18 (RAD18 E3 ubiquitin protein ligase)
- Ube4b (ubiquitination factor E4B)

Genes annotated directly: involved in, IEA; ISO (28):
- Amfr (autocrine motility factor receptor)
- Bfar (bifunctional apoptosis regulator)
- Cul3 (cullin 3)
- Dtx3l (deltex E3 ubiquitin ligase 3L)
- Ercc8 (ERCC excision repair 8, CSA ubiquitin ligase complex subunit)
- Itch (itchy E3 ubiquitin protein ligase)
- Lrsam1 (leucine rich repeat and sterile alpha motif containing 1)
- Ltn1 (listerin E3 ubiquitin protein ligase 1)
- Marchf5 (membrane associated ring-CH-type finger 5)
- Mdm2 (MDM2 proto-oncogene)
- Obi1 (ORC ubiquitin ligase 1)
- Rag1 (recombination activating 1)
- Rnf10 (ring finger protein 10)
- Rnf115 (ring finger protein 115)
- Rnf122 (ring finger protein 122)
- Rnf133 (ring finger protein 133)
- Rnf181 (ring finger protein 181)
- Rnf19b (ring finger protein 19B)
- Rnf41 (ring finger protein 41)
- Sh3rf3 (SH3 domain containing ring finger 3)
- Stub1 (STIP1 homology and U-box containing protein 1)
- Traf2 (Tnf receptor-associated factor 2)
- Trim11 (tripartite motif-containing 11)
- Trim17 (tripartite motif-containing 17)
- Trim21 (tripartite motif-containing 21)
- Trim58 (tripartite motif-containing 58)
- Trim68 (tripartite motif containing 68)
- Ube2t (ubiquitin-conjugating enzyme E2T)

Genes annotated directly: involved in, ISS; ISO (5):
Brca1, Rnf112, Rnf146, Rnf187, Trim71

Genes annotated directly: involved in, ISS; IEA; ISO (6):
- Klhl24 (kelch-like family member 24)
- Prkn (parkin RBR E3 ubiquitin protein ligase)
- Rnf13 (ring finger protein 13)
- Rnf185 (ring finger protein 185)
- Sh3rf1 (SH3 domain containing ring finger 1)
- Sh3rf2 (SH3 domain containing ring finger 2)
